Organism: Schizosaccharomyces pombe
Source: Gene Ontology annotations
Aspect: cellular component
Evidence codes: IEA electronic annotation; IPI physical interaction; ISO sequence orthology

Genes annotated directly (4):
- anp1: part of, IPI with mnn9 PMID:32650974; IEA
- gma12 (Golgi alpha-1,2-galactosyltransferase Gma12): part of, ISO
- mnn9: part of, IPI with anp1 PMID:32650974; IEA
- och1 (Golgi alpha-1,6-mannosyltransferase Och1): part of, ISO

GO term: mannan polymerase II complex
A complex with alpha-(1->6)-mannosyltransferase activity, located in the cis Golgi membrane; adds mannan to N-linked glycans on proteins as part of the elongation of alpha 1,6-linked Man backbone. In S. cerevisiae, contains Mnn9p, Anp1p, Mnn10p, Mnn11p, and Hoc1p.
Identifier: GO:0140497
Parent terms: is a mannan polymerase complex
